Organism: Homo sapiens
Source: miEAA, miRPathDB GO Biological process mature

microRNAs (1):
hsa-miR-144-3p

microRNA set: regulation of cell projection size
